Organism: Homo sapiens
Source: Harmonizome dataset GeneRIF Biological Term Annotations
Set type: biological term
Association: gene-biological term associations from literature-supported statements describing functions of genes
Measurement: association by literature curation

Genes (286):
ABCC8 ABCD1 ABCG2 ACTA1 ADAM17 ADAM22 ADAMTS1 ADIPOQ ADM AGTR1 AHR AIP AKR1C3 AKT1 ALDH1A1 AMH AMHR2 ANKRD11 APC AQP10 AQP4 AR ARX ASCL1 AURKA
BCL2 BGLAP BIRC5 BRAF CA2 CA9 CALCA CASP3 CASP8 CCAR1 CCL22 CCN2 CCND1 CD44 CDC42 CDH1 CDK4 CDKN1A CDKN1B CDKN2A CDKN2B CDKN2C CEACAM6 CFTR CHGA
CHRM3 CLDN16 CLDN2 CLDN3 CLDN4 CLDN5 CLDN7 CORT CRH CTLA4 CUEDC2 CXCL10 CXCR4 CYP19A1 CYP27B1 CYP2D6 DENND1A DICER1 DKK1 DNAAF4 EGF EGFR EGLN2 EGLN3 EIF4EBP1
EPAS1 EPO ERBB2 ERG ESR1 ESR2 ESRRG EZH2 FGF19 FGF21 FGF23 FGFR1 FGFR2 FGFR3 FGFR4 FKBPL FNDC5 FOXA1 FOXA2 FTO GABARAP GABARAPL1 GCG GET3 GH1
GHRH GHRL GNAS GNRHR2 GPER1 GPHA2 GSTP1 HDAC1 HDAC11 HDAC6 HES1 HIF1A HIF1AN HLA-DRB4 HLA-G HNF1B HOTAIR HOXB13 HSD11B1 HSD11B2 HSP90AA1 IAPP IGF1 IGF2 IGFALS
IGFBP2 IGFBP3 IL15 IL6 INHBA INS INSL3 INSM1 INSR ISL1 JAK2 KIT KL KLB KRT19 LAMC2 LCN2 LEP LEPR LMTK3 LTF LYVE1 MAOA MAPK1 MAPK3
MAPT MBOAT4 MC1R MC4R MEN1 MET MIR195 MIR206 MIR7-1 MIR7-2 MIR7-3 MKI67 MLN MMP7 MTA1 MTOR MUC4 MYBBP1A MYO15A NAMPT NCAM1 NCOA1 NCOA3 NCOR1 NCOR2
NEUROD1 NEUROG3 NHERF1 NKX2-2 NPY NR0B1 NR1I2 NR5A1 NRG4 NSD1 NTS ONECUT1 PAK1 PALLD PAX8 PCSK1 PCSK2 PCSK5 PDX1 PDYN PENK PGR PIK3CA PIK3R1 PKD3
PLAU POU2F1 POU5F1 PPARG PPY PRKAR1A PROK1 PROM1 PRPH2 PSAP PTGS2 PTH PTK2 PTPN11 PTPRO PTTG1 PTTG1IP PTX3 PYY RAPGEF4 RARA RASL10B RASSF1 RB1 RBCK1
RBP4 RBPJ REG3A RET RFX6 RICTOR RLN2 RPA2 RPS6KB1 RPS6KB2 RPTOR RXFP2 SCG2 SDHD SEPTIN5 SERPINA6 SERPINE1 SERPINF1 SHBG SIAH2 SIM1 SLC18A1 SLC18A2 SLC2A4 SLC6A2
SLC6A4 SMAD3 SMAD4 SOD1 SOD2 SOX9 SPHK2 SPINK1 SSTR1 SSTR2 SSTR3 SSTR4 SSTR5 STAT5A SYP TAB2 TAC1 TCF7L2 TGFA TGFB1 THADA THBS1 TMPRSS2 TMSB4X TPH1
TRPA1 TRPS1 UCHL1 VCP VEGFA VGF VHL WNT7A XBP1 YWHAZ ZNF367

Gene list: endocrine
